# arthrogryposis multiplex congenita

Organism: Caenorhabditis elegans
Source: Alliance of Genome Resources disease annotations
Evidence codes: IEA electronic annotation

A nervous system disease that is characterized by development of multiple joint contractures affecting two or more areas of the body prior to birth.

Associated genes (17):
- acr-3 (Acetylcholine receptor subunit beta-type acr-3): implicated via orthology, IEA based on CHRND (Hsa), CHRNG (Hsa)
- acr-8 (AcetylCholine Receptor): implicated via orthology, IEA based on CHRNA1 (Hsa)
- anc-1 (Calponin-homology (CH) domain-containing protein;KASH domain-containing protein;Nuclear anchorage protein 1): implicated via orthology, IEA based on SYNE1 (Hsa)
- kdin-1 (KAP NTPase domain-containing protein): implicated via orthology, IEA based on KIDINS220 (Hsa)
- lev-8 (AcetylCholine Receptor): implicated via orthology, IEA based on CHRNA1 (Hsa)
- myo-1 (Myosin-1): implicated via orthology, IEA based on MYH8 (Hsa)
- myo-2 (Myosin-2): implicated via orthology, IEA based on MYH8 (Hsa)
- myo-5 (MYOsin heavy chain structural genes): implicated via orthology, IEA based on MYH8 (Hsa)
- thoc-2 (THO complex subunit 2): implicated via orthology, IEA based on THOC2 (Hsa)
- tni-1 (Troponin I 1): implicated via orthology, IEA based on TNNI2 (Hsa)
- tni-3 (Troponin I 3): implicated via orthology, IEA based on TNNI2 (Hsa)
- tni-4 (Troponin I 4): implicated via orthology, IEA based on TNNI2 (Hsa)
- unc-27 (Troponin I 2): implicated via orthology, IEA based on TNNI2 (Hsa)
- unc-38 (Acetylcholine receptor subunit alpha-type unc-38): implicated via orthology, IEA based on CHRNA1 (Hsa)
- unc-54 (Myosin-4): implicated via orthology, IEA based on MYH8 (Hsa)
- unc-63 (Acetylcholine receptor subunit alpha-type unc-63): implicated via orthology, IEA based on CHRNA1 (Hsa)
- vps-33.2 (Vacuolar protein sorting-associated protein 33B): implicated via orthology, IEA based on VPS33B (Hsa)

Further genes annotated to more specific terms (40):
- acy-4 (adenylate cyclase)
- adt-3 (Peptidase M12B domain-containing protein)
- clc-5 (Clc-like protein 5)
- cof-2 (Olfactomedin-like domain-containing protein)
- dyn-1 (Dynamin)
- ercc-1 (ERCC1-like central domain-containing protein)
- ergi-1 (Endoplasmic reticulum-Golgi intermediate compartment protein 1)
- F11E6.8 (Protein kinase domain-containing protein;Serine-threonine/tyrosine-protein kinase catalytic domain-containing protein)
- gex-2 (Cytoplasmic FMR1-interacting protein homolog)
- let-23 (Receptor tyrosine-protein kinase let-23;receptor protein-tyrosine kinase)
- let-268 (Procollagen-lysine,2-oxoglutarate 5-dioxygenase)
- lev-11 (Levamisole resistant protein 11;Tropomyosin;Tropomyosin isoforms a/b/d/f;Tropomyosin isoforms c/e)
- mlc-1 (Myosin regulatory light chain 1)
- mlc-2 (Myosin regulatory light chain 2)
- mua-3 (Transmembrane cell adhesion receptor mua-3)
- mup-2 (Troponin T)
- myo-3 (Myosin-3)
- nep-13 (NEPrilysin metallopeptidase family)
- nep-20 (NEPrilysin metallopeptidase family)
- nep-21 (Neprilysin-2;Neprilysin-21)
- nep-24 (NEPrilysin metallopeptidase family)
- nep-26 (Neprilysin)
- nep-4 (Peptidase M13 C-terminal domain-containing protein)
- nep-9 (Neprilysin)
- nlr-1 (Neurexin like receptor 1)
- ooc-5 (Torsin-like protein)
- pezo-1 (Piezo-type mechanosensitive ion channel component 1)
- ppk-1 (PIPK domain-containing protein)
- rpy-1 (43 kDa receptor-associated protein of the synapse homolog)
- soc-3 (PH domain-containing protein)
- spe-39 (Spermatogenesis-defective protein 39)
- tnt-2 (Troponin T)
- tnt-3 (TropoNin T;Troponin T)
- tnt-4 (Troponin T, skeletal muscle)
- tor-1 (Torsin)
- tor-2 (Torsin)
- uba-1 (E1 ubiquitin-activating enzyme)
- vab-10 (Calponin-homology (CH) domain-containing protein;GAR domain-containing protein;Microtubule-actin cross-linking factor 1;Nesprin-1;Spectrin beta chain)
- xpd-1 (General transcription and DNA repair factor IIH helicase subunit XPD)
- ZC581.9 (Protein kinase domain-containing protein)

Identifier: DOID:0080954
Synonyms: amyoplasia congenita; arthrogryposes; Arthrogryposis; arthrogryposis multiplex congenita (AMC); Congenital Arthromyodysplasia; congenital arthromyodysplasias
Parent terms: is a autosomal recessive disease; is a muscular disease; is a physical disorder; is a arthropathy; is a Musculoskeletal Abnormalities
Child terms with annotated genes: distal arthrogryposis (29); ARC syndrome (2); Bruck syndrome (1); lethal congenital contracture syndrome (7); hereditary neuropathy with liability to pressure palsies (1); cerebrooculofacioskeletal syndrome 2 (1); cerebrooculofacioskeletal syndrome 4 (1); arthrogryposis multiplex congenita-3 (1); arthrogryposis multiplex congenita-4 (1); arthrogryposis multiplex congenita-5 (3); neurogenic-type arthrogryposis multiplex congenita-2 (1); fetal akinesia deformation sequence syndrome (2)
